Set: midazolam CTD 00006334
Species: Homo sapiens
Database: Enrichr library DSigDB
Set type: genes related to a drug: targets, kinase assay hits, perturbation signatures and literature links
Resource: http://tanlab.ucdenver.edu/DSigDB/DSigDBv1.0/

Genes (12):
ABCB1 ABCB11 BRD2 BRD3 BRD4 BRDT CREBBP CYP2E1 CYP3A4 CYP3A5 GABRA6 NR1I2
